microRNA set: RBAK
Species: Homo sapiens
Database: miEAA, miRTarBase mature

microRNAs (5):
hsa-miR-125a-5p hsa-miR-155-5p hsa-miR-378a-3p hsa-miR-615-3p hsa-miR-135a-5p
